Organism: Homo sapiens
Source: Enrichr library Enrichr Users Contributed Lists 2020
Set type: gene lists contributed by users
Resource: https://maayanlab.cloud/Enrichr

Genes (69):
- AIF1 (allograft inflammatory factor 1)
- AK5 (adenylate kinase 5)
- APOO (apolipoprotein O)
- ATG9B (autophagy related 9B)
- ATP2B4 (ATPase plasma membrane Ca2+ transporting 4)
- BRSK2 (BR serine/threonine kinase 2)
- CBX2 (chromobox 2)
- CCR5 (C-C motif chemokine receptor 5)
- CDCA5 (cell division cycle associated 5)
- CIITA (class II major histocompatibility complex transactivator)
- CLU (clusterin)
- CNGB1 (cyclic nucleotide gated channel subunit beta 1)
- COL10A1 (collagen type X alpha 1 chain)
- COL17A1 (collagen type XVII alpha 1 chain)
- DENND5B (DENN domain containing 5B)
- DGKG (diacylglycerol kinase gamma)
- DLG4 (discs large MAGUK scaffold protein 4)
- ESYT3 (extended synaptotagmin 3)
- FBXO48 (F-box protein 48)
- FCRL1 (Fc receptor like 1)
- FCRL2 (Fc receptor like 2)
- FGD2 (FYVE, RhoGEF and PH domain containing 2)
- GPM6B (glycoprotein M6B)
- HEY1 (hes related family bHLH transcription factor with YRPW motif 1)
- HSD17B1 (hydroxysteroid 17-beta dehydrogenase 1)
- IGDCC4 (immunoglobulin superfamily DCC subclass member 4)
- IGIP (IgA inducing protein)
- JAM3 (junctional adhesion molecule 3)
- JPX (JPX transcript, XIST activator)
- KRTCAP3 (keratinocyte associated protein 3)
- MAPK12 (mitogen-activated protein kinase 12)
- MFNG (MFNG O-fucosylpeptide 3-beta-N-acetylglucosaminyltransferase)
- MFSD6L (major facilitator superfamily domain containing 6 like)
- MICALL2 (MICAL like 2)
- MIR7-1 (microRNA 7-1)
- MIR7-2 (microRNA 7-2)
- MMP27 (matrix metallopeptidase 27)
- MMP8 (matrix metallopeptidase 8)
- MROH6 (maestro heat like repeat family member 6)
- MSS51 (MSS51 mitochondrial translational activator)
- MTUS2 (microtubule associated scaffold protein 2)
- MYO1D (myosin ID)
- MYOM1 (myomesin 1)
- MZF1 (myeloid zinc finger 1)
- PCP4L1 (Purkinje cell protein 4 like 1)
- PDCD1LG2 (programmed cell death 1 ligand 2)
- PHF19 (PHD finger protein 19)
- PIK3IP1 (phosphoinositide-3-kinase interacting protein 1)
- PKD1L2 (polycystin 1 like 2 (gene/pseudogene))
- PRSS12 (serine protease 12)
- QRFP (pyroglutamylated RFamide peptide)
- RARB (retinoic acid receptor beta)
- RNU11 (RNA, U11 small nuclear)
- RPUSD1 (RNA pseudouridine synthase domain containing 1)
- SACK1H (scaffolding CK1 anchoring protein H)
- SEC31B (SEC31 homolog B, COPII component)
- SLC36A2 (solute carrier family 36 member 2)
- SLC39A2 (solute carrier family 39 member 2)
- SPRED3 (sprouty related EVH1 domain containing 3)
- SRL (sarcalumenin)
- STAB1 (stabilin 1)
- TEX12 (testis expressed 12)
- TMTC2 (transmembrane O-mannosyltransferase targeting cadherins 2)
- TRAF4 (TNF receptor associated factor 4)
- TRPM2 (transient receptor potential cation channel subfamily M member 2)
- USP27X (ubiquitin specific peptidase 27 X-linked)
- ZAN (zonadhesin)
- ZFPM1 (zinc finger protein, FOG family member 1)
- ZWILCH (zwilch kinetochore protein)

Gene set: Gene Up with ROSI treatment
